Organism: Homo sapiens
Source: ChEA3 tissue library, adipose
Content: genes co-expressed with the factor in samples of this tissue

Co-expressed genes (300):
MT3 ITLN2 VIPR2 KRT6C FBP2 OVOL1 TUBBP5 UGT1A6 IGFBP1 WIF1 RBBP4P2 CLCA1 ANXA8L1 RBFOX1 RNF126P1 ACTG1P10 SLC6A19 NEU4 DRC11 TUBA3D PTMAP5 ESRRAP2 SCN3A CTC-250P20.2 KRT19
SLC12A5 NPNT AC007969.5 TSSK1B MYOT KRT8P46 KRT18P4 UBE2L4 TGFB3 DEFA5 HSD17B6 SYT9 NPPA NKX2-2 MAPK15 KRT5 KRT4 MYB GAD1 SEPTIN7P6 KRT78 AL365273.1 LYPD8 RP5-1099D15.1 BMS1P12
KHDRBS2 RP3-370M22.8 FOXD3 RAB40A RP11-763B22.7 MYRF HHATL CLCA4 TAC4 PEX5L KLK5 NKD1 KRT6B KLK7 KRT8P13 TNNI3 OR4N2 KRT13 SCEL RPS9P1 HNRNPA1P57 CRNN CHST4 ULK4P2 PDXDC2P
CNTN4 ABCB1 KCNJ10 MTUS2 CBLN4 GATA5 AC243587.1 HMGN2P5 PPP1R9B AC025335.1 CAMK2A FHIP1A DLG2 RAB3A BCAS1 SLC6A17 KLK8 SMTNL2 PAIP2 DES POF1B TUBA4A GRIP2 ACKR5 PIP5K1B
YTHDF3 RPRM DEFA6 MYH7 ZCCHC12 RP11-275F13.3 MYL7 CYP4F2 PCBP2 ENHO ADAMTS17 TINCR CAPNS2 PAX9 CGNL1 LAMP5 BMS1P4 MYH6 SPRR3 GBGT1 CTD-2666L21.1 KIZ TSPEAR KCNJ4 ATP2A1
CA7 RP11-113C12.4 IRF6 SALL2 SERTM2 PTEN RP3-465N24.5 RP11-496I2.5 RP11-213G2.1 TRPM5 AKAP17BP NBPF7P KRT75 PLA2G4F MC1R MT1X PPIEL ABHD16A PSPC1P1 RP11-64D22.5 ANKFN1 SPECC1L-ADORA2A NUS1P2 RPL23AP2 RP11-307N16.6
APOA4 TRIM29 FSTL5 KLK13 GARIN4 TFF3 MGAM2 PGAM2 DDC PPP1R2 FAM3D RAB40AL KCNJ13 RPS4XP16 LA16C-60H5.7 R3HDM2 NR2E3 TMEM61 ADAMTS19 DPPA2P4 RP11-697N18.3 KCNK4 SI KCNN3 VPS11
SYT13 LCT WT1 SNCAIP RP11-193F5.4 AF001550.9 HNRNPA1P7 AC004381.8 RP11-474N8.9 C3orf86P GLUD1P6 RP11-343C2.7 CEACAM20 GCSHP3 FAM25A SLC39A12 RP11-330M2.4 RP11-454P7.3 UGT2B17 CPLX3 UBE2L2 GPR79P AC092835.2 ALPI RP11-1223D19.1
RP11-404P21.9 AC144568.4 CTNNA2 KRTAP5-2 EEF1DP2 ENPP7P3 MATN1 PPP1R2P1 ANKRD18CP C3orf85 SPINK7 CLVS2 CYP4A26P COX7BP2 RP11-433C9.3 CTD-2285G11.1 DDN CALML3 XX-FW81066F1.2 TMEM238L DEFB109B CTC-295J13.3 HCG22 ANTXRLP1 RP11-15B24.3
RP11-586K12.13 RP11-123K3.4 UGT2B7 SIGLEC22P ANKRD62P1 FRMPD3 BMS1P22 DUXAP8 FAM25BP OR52H2P ENPP7P4 PFN1P3 RP11-508N22.9 CEP164P1 RP11-613H2.1 RP11-605P22.1 SYT16 TRGV1 MRPL35P3 HNRNPA1P5 RP11-672F9.1 RP11-84A14.6 LGALS9DP ZNF705A CYP4A27P
AC007272.3 RP11-303G3.6 RP11-204M4.2 UPK1A HMGN2P38 KRT8P40 RP11-403I13.4 MRPL42P4 CTD-2207L17.1 RP11-211G3.2 IFITM4P NBEAP3 RP13-210D15.4 CHRM1 RP11-382B18.5 RP11-157L3.6 DMBT1 RP11-392E22.5 CCDC196 SLC17A6 RP11-403I13.9 SERPINB12 SYNJ2BP-COX16 AC055876.1 EVPL
KRT18P12 RP11-343C2.9 CSRP3 RFPL1 PARP4P3 DASS-23B5.1 GIMD1 AC025263.3 GRM5 RP1-37E16.12 SPTLC1P1 RP11-6B6.3 KCNMB2 ZP3RP RP11-1223D19.2 ENPP7P1 ACTG1P12 AC108938.5 RP11-741G21.1 LY6D PTMAP4 AC000095.12 RP11-885B4.2 ZBTB45P1 DEFB131A

Transcription factor: ISL1 (ISL LIM homeobox 1)
